Organism: Homo sapiens
Source: Biocyc, Enrichment Map gene sets

Genes (1):
SRM

Pathway: spermidine biosynthesis
Identifier: BSUBPOLYAMSYN-PWY
